GO term: tricarboxylic acid transport
Species: Rattus norvegicus
Database: Gene Ontology annotations
Description: The directed movement of tricarboxylic acids into, out of or within a cell, or between cells, by means of some agent such as a transporter or pore.
Identifier: GO:0006842
Parent terms: is a carboxylic acid transport
Child terms with annotated genes: citrate transport (7); tricarboxylic acid transmembrane transport (3)
Aspect: biological process
Evidence codes: ISO sequence orthology

Genes annotated directly (1):
- Slc13a5 (solute carrier family 13 member 5): acts upstream of or within, ISO

Further genes annotated to more specific terms (7):
Slc13a3, Sfxn5, Slc13a2, Umod, Slc35g1, Sfxn3, Slc25a1
